Disease: congenital chylothorax
Species: Rattus norvegicus
Database: Alliance of Genome Resources disease annotations
Description: A pleural disease characterized by the accumulation of chyle within the pleural space leading to respiratory distress, malnutrition and immunological compromise, either immediately after birth or within the first few weeks of life.
Identifier: DOID:0060646
Synonyms: congenital hydrothorax
Parent terms: is a physical disorder; is a Chylothorax
Evidence codes: IEA electronic annotation

Associated genes (2):
- Elk3 (ETS transcription factor ELK3): implicated via orthology, IEA based on Elk3 (Mmu)
- Itga9 (integrin subunit alpha 9): implicated via orthology, IEA based on Itga9 (Mmu)
